Organism: Canis lupus familiaris
Source: Gene Ontology annotations
Aspect: molecular function
Evidence codes: IEA electronic annotation

Genes annotated directly (1):
- AFMID: enables, IEA

GO term: arylformamidase activity
Catalysis of the reaction: N-formyl-L-kynurenine + H2O = formate + L-kynurenine.
Identifier: GO:0004061
Parent terms: is a hydrolase activity, acting on carbon-nitrogen (but not peptide) bonds, in linear amides
